Organism: Homo sapiens
Source: Harmonizome dataset KEA Substrates of Kinases
Set type: kinase
Association: substrate-kinase associations from low-throughput or high-throughput phosphoproteomics data
Measurement: association by data aggregation

Genes (1):
MAPK3

Gene list: HSPB8
heat shock 22kDa protein 8. The protein encoded by this gene belongs to the superfamily of small heat-shock proteins containing a conservative alpha-crystallin domain at the C-terminal part of the molecule. The expression of this gene in induced by estrogen in estrogen receptor-positive breast cancer cells, and this protein also functions as a chaperone in association with Bag3, a stimulator of macroautophagy. Thus, this gene appears to be involved in regulation of cell proliferation, apoptosis, and carcinogenesis, and mutations in this gene have been associated with different neuromuscular diseases, including Charcot-Marie-Tooth disease. [provided by RefSeq, Jul 2008] (NCBI Entrez Gene Database, 26353)
Link: http://www.ncbi.nlm.nih.gov/gene/26353
